Disease: immunodeficiency 86
Species: Rattus norvegicus
Database: Alliance of Genome Resources disease annotations
Description: A T cell deficiency that is characterized by susceptibility to mycobacterial disease after exposure to BCG vaccine and that has material basis in homozygous mutation in the SPPL2A gene on chromosome 15q21.
Identifier: DOID:0061056
Synonyms: IMD86; immunodeficiency 86, mycobacteriosis
Parent terms: is a autosomal recessive disease; is a T cell deficiency; is a Mycobacterium Infections
Evidence codes: IEA electronic annotation

Associated genes (1):
- Sppl2a (signal peptide peptidase-like 2A): implicated via orthology, IEA based on SPPL2A (Hsa)
